# PMC4537015-oncotarget-06-13295.nxml--Down-modulated Genes

Organism: Homo sapiens
Source: Enrichr library Rummagene signatures
Set type: gene sets mined from supplementary tables of open-access papers
Resource: https://rummagene.com/

Labelled down (27):
POC1A ORM1 PPP2R2A MAP2K3 VPS25 CNOT1 MAPK14 CDK4 SBNO1 UBE2S CDC20 STXBP2 KIF4A PIGA SMC1A GET3 EIF4B GTSE1 ORM2 SNRPA ARHGAP15 PRAM1 KIF4B ZDHHC3 RHOA
AGO2 SP1

Study: PMC4537015
